HT
Homo sapiens, Harmonizome dataset CCLE Cell Line Gene Mutation Profiles

disease: diffuse mixed lymphoma; B lymphoblast (Cell Line Ontology, CLO_0004265)

Set type: cell line
Association: gene-cell line associations by mutation of gene in cell line
Measurement: gene mutation by hybrid capture sequencing

Genes (256):
ABI1 ACVR1C ADAM28 ADAMTSL3 ADGRB1 ADGRB3 ADGRG4 ADHFE1 AFDN AKAP12 AKAP9 AKT1 ALPK2 ANAPC5 APC ARHGAP26 ARHGEF12 ATF2 ATP11A ATP13A5 ATR BCL2L11 BCL3 BICRA BIRC3
BIRC6 BMI1 BRCA1 BRD2 BRIP1 CAMK2A CARD10 CASP4 CCNB1 CCR6 CDC42BPB CDC42BPG CDC5L CDH1 CDK11B CDK17 CDK20 CEP43 CHD1 CHD8 CHEK2 CILK1 CLTCL1 CNTRL COQ8A
CPAMD8 CPNE5 CRTC1 CSMD3 CSNK1D CSNK1G3 CTTN CUBN CYP1A2 CYP24A1 DACH1 DCLK2 DDR2 DYRK4 EIF2AK1 EIF2AK3 EIF2B5 EIF4A1 EP300 EPHA5 EPHA6 EPHB1 EPHB2 EPHB3 ERBB3
ERBB4 ERCC5 ERG ETV6 EXT1 F12 FANCA FANCD2 FBN2 FGF1 FGR FLNA FLNB FLNC FMN2 FZD1 GAB1 GCK GOLGA5 GPHN GRIA3 GUCY2C HAPLN1 HDAC1 HDAC6
HIF1A HIPK4 HNF1A HOXD11 IDH2 IKZF3 ILK INHBA INSRR ITPR2 KAT6A KCNH2 KDM5A KDM6A KIAA1549 KLK7 KTN1 LAMA1 LAMP1 LDLR LRP1B LRP6 LRRC2 MAF MAGEB16
MAML3 MAP2K1 MAP3K1 MAP3K14 MAP3K21 MAP3K5 MAP3K6 MAP3K7 MAPK4 MAST4 MCM3AP MECOM MGA MLLT10 MLLT11 MNX1 MSH2 MSH3 MTOR MYCN MYD88 MYH9 MYLK MYO18B NAV3
NCAM1 NEK3 NFATC1 NFKBIA NGF NLRP1 NOTCH3 NPR1 NR1H2 NR3C1 NRBP1 NSD1 NSD2 OBSCN OMD PAX3 PAX5 PCDH15 PDCD1 PDCD11 PDGFRA PDIK1L PEAK1 PI4KB PIGU
PIK3C2A PIK3C2G PIK3CG PIK3R1 PIK3R2 PKHD1 PKN3 PLK2 PPP3CC PRKCH PRKD3 PRKDC PRKG1 PSEN1 PTCH1 PTEN RAD51 RANBP17 RASGRF1 RB1 RBL1 RECQL4 RFC4 RIMS2 RIOK1
ROBO1 ROR2 RPS6KA1 RUNX1T1 SACS SBDS SEPTIN6 SERPINB4 SHH SHISAL2A SIK3 SIRT1 SLCO4A1 SMAD7 SMARCA4 SNX19 SOX10 SPEN SPRY2 SPTAN1 STAT3 STK31 STK36 STK4 TET2
TGFB3 TGFBR2 TLE1 TLK1 TLN1 TLR3 TLR9 TMEM123 TNFRSF13B TNFRSF1B TNFSF10 TNIK TNKS2 TOP2A TP53 TP63 TPH1 TRPM6 TRPM7 TRPS1 TRRAP TTK TTN UBE3B URB2
VEGFA VEGFC VEGFD WEE2 WNK4 ZNF521
